# sugar:proton symporter activity

Organism: Homo sapiens
Source: Harmonizome dataset GO Molecular Function Annotations 2015
Set type: molecular function

Catalysis of the transfer of a solute or solutes from one side of a membrane to the other according to the reaction: sugar(out) + H+(out) = sugar(in) + H+(in). (Gene Ontology, GO_0005351)

Genes (8):
SLC35A2, SLC2A10, SLC35A4, SLC35A3, SLC35A1, SLC2A9, SLC17A5, SLC35A5

Link: http://amigo.geneontology.org/amigo/term/GO:0005351
